Set: sciatic
Species: Homo sapiens
Database: Harmonizome dataset GeneRIF Biological Term Annotations
Set type: biological term
Association: gene-biological term associations from literature-supported statements describing functions of genes
Measurement: association by literature curation

Genes (8):
BAX CALCA GAL ITPR3 LITAF MAPK1 OPHN1 PDE4A
